Common Lymphoid progenitor:Germ
Homo sapiens, Enrichr library CellMarker Augmented 2021

Set type: marker genes of a cell type
Resource: http://biocc.hrbmu.edu.cn/CellMarker/

Genes (98):
- ADCY4 (adenylate cyclase 4)
- AIF1 (allograft inflammatory factor 1)
- APBB1IP (amyloid beta precursor protein binding family B member 1 interacting protein)
- APOL3 (apolipoprotein L3)
- ARHGEF6 (Rac/Cdc42 guanine nucleotide exchange factor 6)
- C1QA (complement C1q A chain)
- C1QB (complement C1q B chain)
- CASP1 (caspase 1)
- CD163 (CD163 molecule)
- CD34 (CD34 molecule)
- CD36 (CD36 molecule (CD36 blood group))
- CD38 (CD38 molecule)
- CD53 (CD53 molecule)
- CD93 (CD93 molecule)
- CFLAR (CASP8 and FADD like apoptosis regulator)
- CIITA (class II major histocompatibility complex transactivator)
- CLEC10A (C-type lectin domain containing 10A)
- CLEC1A (C-type lectin domain family 1 member A)
- CLEC9A (C-type lectin domain containing 9A)
- CMAHP (cytidine monophospho-N-acetylneuraminic acid hydroxylase, pseudogene)
- CPA3 (carboxypeptidase A3)
- CSF1R (colony stimulating factor 1 receptor)
- CSF2RB (colony stimulating factor 2 receptor subunit beta)
- CSF3R (colony stimulating factor 3 receptor)
- CTSS (cathepsin S)
- EVI2B (ecotropic viral integration site 2B)
- F13A1 (coagulation factor XIII A chain)
- FCER1G (Fc epsilon receptor Ig)
- FCGR2B (Fc gamma receptor IIb)
- FCGR3A (Fc gamma receptor IIIa)
- FGL2 (fibrinogen like 2)
- FGR (FGR proto-oncogene, Src family tyrosine kinase)
- FLI1 (Fli-1 proto-oncogene, ETS transcription factor)
- FOLR2 (folate receptor beta)
- GAB3 (GRB2 associated binding protein 3)
- GBP4 (guanylate binding protein 4)
- GIMAP1 (GTPase, IMAP family member 1)
- GIMAP2 (GTPase, IMAP family member 2)
- GIMAP4 (GTPase, IMAP family member 4)
- GIMAP5 (GTPase, IMAP family member 5)
- GIMAP6 (GTPase, IMAP family member 6)
- GIMAP7 (GTPase, IMAP family member 7)
- GIMAP8 (GTPase, IMAP family member 8)
- HBB (hemoglobin subunit beta)
- HCLS1 (hematopoietic cell-specific Lyn substrate 1)
- HLA-DPA1 (major histocompatibility complex, class II, DP alpha 1)
- HLA-DPB1 (major histocompatibility complex, class II, DP beta 1)
- HLA-DRA (major histocompatibility complex, class II, DR alpha)
- IGHA1 (immunoglobulin heavy constant alpha 1)
- IGHG1 (immunoglobulin heavy constant gamma 1 (G1m marker))
- IGHG2 (immunoglobulin heavy constant gamma 2 (G2m marker))
- IGHM (immunoglobulin heavy constant mu)
- IGKC (immunoglobulin kappa constant)
- IGLC1 (immunoglobulin lambda constant 1)
- IGLC2 (immunoglobulin lambda constant 2)
- IGLC3 (immunoglobulin lambda constant 3 (Kern-Oz+ marker))
- IL16 (interleukin 16)
- IRAK3 (interleukin 1 receptor associated kinase 3)
- JCHAIN (joining chain of multimeric IgA and IgM)
- LAIR1 (leukocyte associated immunoglobulin like receptor 1)
- LAPTM5 (lysosomal protein transmembrane 5)
- LCP2 (lymphocyte cytosolic protein 2)
- LILRB2 (leukocyte immunoglobulin like receptor B2)
- LILRB5 (leukocyte immunoglobulin like receptor B5)
- LYVE1 (lymphatic vessel endothelial hyaluronan receptor 1)
- MME (membrane metalloendopeptidase)
- MNDA (myeloid cell nuclear differentiation antigen)
- MPEG1 (macrophage expressed 1)
- MS4A4A (membrane spanning 4-domains A4A)
- MS4A6A (membrane spanning 4-domains A6A)
- MS4A7 (membrane spanning 4-domains A7)
- MYCT1 (MYC target 1)
- MYH11 (myosin heavy chain 11)
- NCKAP1L (NCK associated protein 1 like)
- P2RY13 (purinergic receptor P2Y13)
- P2RY14 (purinergic receptor P2Y14)
- PECAM1 (platelet and endothelial cell adhesion molecule 1)
- PIK3CG (phosphatidylinositol-4,5-bisphosphate 3-kinase catalytic subunit gamma)
- PLEK (pleckstrin)
- PLVAP (plasmalemma vesicle associated protein)
- PTPRC (protein tyrosine phosphatase receptor type C)
- RCSD1 (RCSD domain containing 1)
- RNASE6 (ribonuclease A family member 6)
- SAMD9L (sterile alpha motif domain containing 9 like)
- SCARF1 (scavenger receptor class F member 1)
- SELP (selectin P)
- SHE (Src homology 2 domain containing E)
- SLA (Src like adaptor)
- STAB1 (stabilin 1)
- TFEC (transcription factor EC)
- TLR4 (toll like receptor 4)
- TNFRSF1B (TNF receptor superfamily member 1B)
- TNFSF10 (TNF superfamily member 10)
- TRIM22 (tripartite motif containing 22)
- TYROBP (transmembrane immune signaling adaptor TYROBP)
- VSIG4 (V-set and immunoglobulin domain containing 4)
- WDFY4 (WDFY family member 4)
- XAF1 (XIAP associated factor 1)
